PMC3131135__F1
Homo sapiens, Harmonizome dataset PFOCR Pathway Figure Associations 2023

Viral myocarditis: potential defense mechanisms within the cardiomyocyte against virus infection (Pathway Figure Optical Character Recognition, )

Study: PMC3131135
Link: https://pfocr.wikipathways.org/figures/PMC3131135__F1.html
Set type: pathway

Genes (14):
- IRAK4 (interleukin 1 receptor associated kinase 4)
- TRAF3 (TNF receptor associated factor 3)
- TLR2 (toll like receptor 2)
- TLR7 (toll like receptor 7)
- IRAK1 (interleukin 1 receptor associated kinase 1)
- TLR8 (toll like receptor 8)
- IRF3 (interferon regulatory factor 3)
- IRF7 (interferon regulatory factor 7)
- MYD88 (MYD88 innate immune signal transduction adaptor)
- TLR3 (toll like receptor 3)
- TLR9 (toll like receptor 9)
- IRAK2 (interleukin 1 receptor associated kinase 2)
- TRAF6 (TNF receptor associated factor 6)
- TLR4 (toll like receptor 4)
